Organism: Homo sapiens
Source: DSigDB
Evidence: approved drug, PubChem bioassay activity

Targets (2):
- SMARCA2 (SWI/SNF related BAF chromatin remodeling complex subunit ATPase 2)
- ALDH5A1 (aldehyde dehydrogenase 5 family member A1)

Compound: Sodium valproate
